# potassium ion export across plasma membrane

Organism: Candida dubliniensis CD36
Source: Gene Ontology annotations
Aspect: biological process
Evidence codes: IEA electronic annotation

The directed movement of potassium ions from inside of a cell, across the plasma membrane and into the extracellular region.

Genes annotated directly (1):
- ENA2 (Na(+)-exporting P-type ATPase): acts upstream of or within, IEA

Identifier: GO:0097623
Synonyms: potassium export across plasma membrane; potassium ion export from cell
Parent terms: is a potassium ion transmembrane transport; is a export across plasma membrane
